CLN6
Homo sapiens, Harmonizome dataset Pathway Commons Protein-Protein Interactions

ceroid-lipofuscinosis, neuronal 6, late infantile, variant. This gene is one of eight which have been associated with neuronal ceroid lipofuscinoses (NCL). Also referred to as Batten disease, NCL comprises a class of autosomal recessive, neurodegenerative disorders affecting children. The genes responsible likely encode proteins involved in the degradation of post-translationally modified proteins in lysosomes. The primary defect in NCL disorders is thought to be associated with lysosomal storage function. [provided by RefSeq, Oct 2008] (NCBI Entrez Gene Database, 54982)

Link: http://www.ncbi.nlm.nih.gov/gene/54982
Set type: interacting protein
Association: protein-protein associations from low-throughput or high-throughput protein-protein interaction data
Measurement: association by data aggregation

Genes (311):
TIMM13, PFKP, SDF2L1, IMMT, ASPH, CNNM3, RHOT2, MBD3, PPP2R5C, TCP1, TRBV12-3, ERGIC2, SDF4, CAPN1, ATP5MF, SLC25A1, NUP205, SEC22B, RUVBL1, DNAJB11, S100A11, CLGN, ATP5F1A, TUBB4A, CCT8,
RARS1, SLC39A7, ESYT2, TRAP1, CCT5, SMC4, VCP, ATP2A2, STAT3, HNRNPH1, ERP44, HSPH1, STT3A, MICOS13, SLC25A3, XRCC6, GCDH, ILK, UGGT1, DERL1, SUN1, RPL18, STIP1, PI4KA, LIMS1,
ITGB2, KPNA2, SNRPF, TRBC1, TIMM23, SDF2, AKAP8L, CCT7, SSR3, SRPRB, RPL23, CLPP, RPL7, PPP6C, MTA1, RHBDD2, SEC61B, LONP1, MARS1, STAT1, NUCLEOLIN, TOMM22, TIMMDC1, CALR, SDHA,
COPG2, ALG1, PARVA, DARS1, COPA, HM13, PPP2R5E, CCT2, MAIP1, BMI1, PSMD3, DNAJA2, SLC25A4, DNAJA1, RAB1B, TUBB3, MTHFD2, CCT6A, RPLP0, HACL2, TUBA1C, CEPT1, CHAF1B, HACD3, HAX1,
VIM, SLC2A1, LPCAT1, EIF3B, HYOU1, EPRS1, STUB1, KDELR2, HSD17B12, RPL5, IFIH1, MGME1, KIR3DL1, SSR4, GTF3C3, SMC3, GTF3C5, LIMS2, OSGEP, IPO7, XPOT, DDOST, PPP6R3, TOMM70, RPL13,
ATP1A1, ITM2B, IRS4, CKAP4, RPLP1, GLUD1, RPS27, FKBP8, COXFA4, RNF5, GATAD2A, WDR6, POLR2H, TMPO, PSMC2, SLC25A33, CLPX, NDUFS3, MAD2L1, PRPF8, IARS1, RFC3, AP1G1, PRKDC, FAR1,
TARS2, HSPA4, EIF3H, DPM1, ERLEC1, SLC7A5, SEL1L, LAGE3, TUBA1B, CHI3L2, SLC25A21, VKORC1, TUBB2B, TECR, SF3B3, LDLR, SLC25A19, GTF3C1, HIGD1A, HSPA4L, ATXN10, AP1M1, TP53, PCBP2, ECPAS,
RPL24, POLDIP2, RPN1, HNRNPM, PSMC5, RBBP7, PARVB, SLC25A10, RPL3, LZTR1, HADHA, SLC25A13, PPP2CA, SLC25A6, USP7, RSU1, PHB2, TUBB4B, UBE2S, CCT3, DNAJA4, TRABD, RUVBL2, MESD, OS9,
EMD, TUBB6, CFL1, LYPLAL1, LMAN1, SLC16A1, ADRM1, CAD, PHB1, FOXK2, HEATR1, RCN2, THOC2, ACBD3, SEH1L, GCN1, HNRNPF, RNF2, CDIPT, DDX6, ACACA, POLR2B, TMED10, EIF3I, LARS1,
RPL31, STAT2, RAB5IF, UBC, FOXK1, ATL3, TMEM33, RPN2, LETM1, AGK, RAB7A, DHCR24, HAUS5, ABCE1, MAGED2, GANAB, ATP5MK, ATAD3A, PNKD, KIR3DL2, LMAN2, MLF2, SLC25A22, MTA2, NUP93,
XPO5, NGLY1, GTF3C6, FANCI, SPTLC1, TRAFD1, RPL6, HUWE1, ATP5PO, ITGAL, FAF2, SEC61A1, PELO, SLC3A2, RPL29, CANX, TRIM28, PRKCSH, TMEM38B, FASN, NDUFA8, ATP2A3, XPO1, SSR1, RHOT1,
CCDC85C, TUBA1A, PGRMC1, COPB1, AIFM1, ACOT8, HSPBP1, AURKB, VDAC1, SLC1A5, CYB5R3, ATP5F1C, PDIA3, CDC42EP1, BAG2, RAF1, IMPDH2, ERGIC3, DNAJB1, RPL21, SCO2, ELOC, MAT2A, OSBPL8, RPS7,
CHD4, CCT4, SLC25A12, TIMM50, DDB1, BSG, CTSD, SLC25A11, ZNF568, RHOC, MAGED1
